Disease: combined oxidative phosphorylation deficiency 6
Species: Xenopus tropicalis
Database: Alliance of Genome Resources disease annotations
Description: A combined oxidative phosphorylation deficiency that has material basis in hemizygous mutation in the AIFM1 gene on chromosome Xq26.1.
Identifier: DOID:0111502
Synonyms: COXPD6; mitochondrial encephalomyopathy due to combined oxidative phosphorylation defect 6; mitochondrial encephalomyopathy due to COXPD6; severe X-linked mitochondrial encephalomyopathy; X-linked mitochondrial encephalomyopathy
Parent terms: is a combined oxidative phosphorylation deficiency; is a X-linked recessive disease; is a mitochondrial encephalomyopathy
Evidence codes: IEA electronic annotation

Associated genes (1):
- aifm1 (apoptosis inducing factor, mitochondria associated 1): implicated via orthology, IEA based on AIFM1 (Hsa)
